Organism: Candida tropicalis MYA-3404
Source: Gene Ontology annotations
Aspect: biological process
Evidence codes: IEA electronic annotation

Genes annotated directly: acts upstream of or within, IEA (8):
GRR1 RAP1 HSL1 CPH1 PFY1 STE11 OLE1 EFH1

GO term: pseudohyphal growth
The process in which cells grow as a chain of physically attached, elongated cells in response to an environmental stimulus or stimuli.
Identifier: GO:0007124
Parent terms: is a cell growth; is a growth of unicellular organism as a thread of attached cells
